# glycosylated region protein binding

Organism: Homo sapiens
Source: Gene Ontology annotations
Aspect: molecular function
Evidence codes: ISS sequence or structural similarity; TAS traceable author statement

Binding to a glycosylated region of a protein.

Genes annotated directly (3):
- CD200R1 (CD200 receptor 1): enables, TAS (has input CD200) PMID:10981966
- CD200 (CD200 molecule): enables, TAS (has input CD200R1) PMID:10981966
- CLEC4G (C-type lectin domain family 4 member G): enables, ISS

Identifier: GO:0140081
Parent terms: is a protein binding; is a carbohydrate derivative binding
